Compound: HPB
Species: Homo sapiens
Database: Probes & Drugs

Targets (11):
- HDAC1 (histone deacetylase 1): biochemical pActivity 6.1; cellular pActivity 5.95
- HDAC10 (histone deacetylase 10): biochemical pActivity 6.16
- HDAC11 (histone deacetylase 11): biochemical pActivity 5.43
- HDAC2 (histone deacetylase 2): biochemical pActivity 5.66
- HDAC3 (histone deacetylase 3): biochemical pActivity 5.68
- HDAC4 (histone deacetylase 4): biochemical pActivity 5.66
- HDAC5 (histone deacetylase 5): biochemical pActivity 5.02
- HDAC6 (histone deacetylase 6): biochemical pActivity 7.01; cellular pActivity 7.51
- HDAC7 (histone deacetylase 7): biochemical pActivity 5.96
- HDAC8 (histone deacetylase 8): biochemical pActivity 6.4
- HDAC9 (histone deacetylase 9): biochemical pActivity 5.28
